embryonic/larval dorsal branch
Drosophila melanogaster, FlyBase phenotype annotations (phenotypic class, or the anatomical structure affected)

Genes whose perturbation gives this phenotype (4):
- btl (breathless): btl<724> (somatic clone) PMID:16760977
- Delta (delta): Delta<6B> PMID:10498681
- N (Notch): N<l1N-ts1> PMID:10498681
- pnt (pointed): pnt<1318> (somatic clone) PMID:16760977; pnt<Δ88> (somatic clone) PMID:16760977; pnt<198> (somatic clone) PMID:16760977; 1 more
